# HSP90AA1

Organism: Homo sapiens
Source: miEAA, NPInter mature

microRNAs (137):
hsa-miR-2115-3p, hsa-miR-519e-3p, hsa-miR-651-5p, hsa-miR-550a-3p, hsa-miR-26a-2-3p, hsa-miR-509-3p, hsa-miR-548x-3p, hsa-miR-148b-3p, hsa-miR-520c-3p, hsa-miR-31-5p, hsa-miR-1226-3p, hsa-miR-519c-3p, hsa-miR-377-3p, hsa-miR-520e-3p, hsa-miR-570-3p, hsa-miR-1303, hsa-miR-876-5p, hsa-miR-515-3p, hsa-miR-7-1-3p, hsa-miR-410-3p, hsa-miR-4257, hsa-miR-33b-3p, hsa-miR-518f-3p, hsa-miR-452-3p, hsa-miR-361-3p,
hsa-miR-502-3p, hsa-miR-4735-5p, hsa-miR-3167, hsa-miR-500b-5p, hsa-miR-510-5p, hsa-miR-24-1-5p, hsa-miR-379-3p, hsa-miR-548c-3p, hsa-miR-138-2-3p, hsa-miR-518d-3p, hsa-miR-509-3-5p, hsa-miR-519b-3p, hsa-miR-4288, hsa-miR-934, hsa-miR-302b-3p, hsa-miR-888-3p, hsa-miR-302c-3p, hsa-miR-340-3p, hsa-miR-490-3p, hsa-miR-200c-3p, hsa-miR-206, hsa-miR-518e-3p, hsa-miR-432-3p, hsa-miR-7-2-3p, hsa-miR-324-3p,
hsa-miR-3065-3p, hsa-miR-152-3p, hsa-miR-155-3p, hsa-miR-3133, hsa-miR-522-3p, hsa-miR-30e-3p, hsa-miR-142-3p, hsa-miR-20a-3p, hsa-miR-205-3p, hsa-miR-523-3p, hsa-miR-302a-3p, hsa-miR-143-3p, hsa-miR-3064-3p, hsa-miR-302d-3p, hsa-miR-6504-3p, hsa-miR-16-2-3p, hsa-miR-500a-3p, hsa-miR-519a-3p, hsa-miR-148a-3p, hsa-miR-520d-3p, hsa-miR-1224-3p, hsa-miR-1278, hsa-miR-526a-5p, hsa-miR-520a-3p, hsa-miR-4306,
hsa-miR-18b-5p, hsa-miR-632, hsa-miR-889-3p, hsa-miR-338-3p, hsa-miR-24-2-5p, hsa-miR-26b-3p, hsa-miR-877-3p, hsa-miR-1179, hsa-miR-5688, hsa-miR-204-3p, hsa-miR-219a-2-3p, hsa-miR-100-3p, hsa-miR-33a-3p, hsa-miR-1-3p, hsa-miR-4325, hsa-miR-149-3p, hsa-miR-378a-5p, hsa-miR-3157-5p, hsa-miR-802, hsa-miR-18a-3p, hsa-miR-760, hsa-miR-320e, hsa-miR-362-3p, hsa-miR-25-3p, hsa-miR-519d-3p,
hsa-miR-545-3p, hsa-miR-520f-3p, hsa-miR-548n, hsa-miR-501-3p, hsa-miR-26a-1-3p, hsa-miR-1306-3p, hsa-miR-183-3p, hsa-miR-548a-5p, hsa-miR-548d-3p, hsa-miR-656-3p, hsa-miR-373-3p, hsa-miR-185-3p, hsa-miR-548p, hsa-miR-520b-3p, hsa-miR-495-3p, hsa-miR-589-3p, hsa-miR-3138, hsa-miR-146b-3p, hsa-miR-4268, hsa-miR-96-3p, hsa-miR-3119, hsa-miR-3943, hsa-miR-195-3p, hsa-miR-600, hsa-miR-374a-3p,
hsa-miR-9-3p, hsa-miR-1244, hsa-miR-1909-3p, hsa-miR-3125, hsa-miR-186-3p, hsa-miR-425-5p, hsa-miR-668-3p, hsa-miR-22-3p, hsa-miR-944, hsa-miR-411-3p, hsa-miR-616-3p, hsa-miR-601
